Organism: Mus musculus
Source: CellMarker 2.0
Tissue: Small intestinal crypt
Condition: normal

Marker genes (2):
- Fev (FEV transcription factor, ETS family member): review (PMID 30712869)
- Chgb (chromogranin B): review (PMID 30712869)

Cell type: Enterochromaffin cell, Small intestinal crypt
Cell Ontology: CL:0000577
Papers: Identification of Enteroendocrine Regulators by Real-Time Single-Cell Differentiation Mapping. Cell 2019 (PMID 30712869)
